microtubule cytoskeleton (GO:0015630)
Caenorhabditis elegans, WormEnrichr library GO Cellular Component GeneRIF

Set type: genes linked to the term through PubMed papers that mention both

Genes (96):
fzr-1 lin-14 mec-17 cls-2 ptl-1 nphp-2 tcc-1 tba-6 ran-1 hsf-1 pkc-3 spd-2 chc-1 mapk-15 eff-1 che-10 klp-7 cdk-1 bmk-1 mdf-1 ndc-80 cdk-5 ajm-1 vab-10 air-1
wrm-1 ced-7 hsp-90 noca-1 arx-7 rhgf-1 dhc-1 coel-1 klp-11 unc-116 dlk-1 lin-5 dhc-3 tbb-4 unc-104 rack-1 unc-53 knl-1 sas-5 ptrn-1 par-3 bub-3 klp-15 klp-18 unc-44
spd-1 cls-1 zyg-8 gpr-2 let-99 zen-4 klp-16 unc-33 tbg-1 sec-10 arl-13 rab-10 par-6 lin-41 efa-6 ani-1 cls-3 plk-1 tac-1 dapk-1 sas-6 mec-7 arl-8 daf-16 mec-12
apr-1 mdf-2 cyk-4 sma-5 ppfr-1 mei-2 unc-70 pry-1 aspm-1 rab-11.1 zyg-1 dnc-1 ska-1 gpr-1 tba-5 spas-1 rpm-1 grdn-1 let-7 mei-1 par-5
